Organism: Xenopus tropicalis
Source: Gene Ontology annotations
Aspect: cellular component
Evidence codes: IBA biological aspect of ancestor; IEA electronic annotation; ISS sequence or structural similarity

Genes annotated directly (10):
- dad1 (defender against cell death 1): part of, IEA; ISS; IBA
- ddost (dolichyl-diphosphooligosaccharide--protein glycosyltransferase subunit (non-catalytic)): part of, ISS
- magt1 (magnesium transporter 1): part of, IBA
- ostc: part of, IEA; IBA
- rpn1 (ribophorin I): part of, IEA; IBA
- rpn2 (ribophorin II): part of, IEA; IBA
- stt3a: part of, ISS
- stt3b: part of, IEA
- tmem258 (transmembrane protein 258): part of, IEA
- tusc3 (tumor suppressor candidate 3): part of, IBA

GO term: oligosaccharyltransferase complex
A protein complex that is found in the endoplasmic reticulum membrane of eukaryotes and transfers lipid-linked oligosaccharide precursor to asparagine residues on nascent proteins. The complex includes at least eight non-identical subunits. Different forms of the complex containing distinct subunits have been detected in mammals.
Identifier: GO:0008250
Synonyms: oligosaccharyl transferase complex; OST complex
Parent terms: is a membrane protein complex; is a endoplasmic reticulum protein-containing complex; is a transferase complex; part of endoplasmic reticulum membrane
